MP_ABNORMAL_SUSCEPTIBILITY_TO_WEIGHT_LOSS
Mus musculus, MSigDB 2026.2.Mm, Mammalian Phenotype Ontology

anomaly in body weight over time when compared to the average decrease in weight in response to dietary modification, fasting or caloric restriction

Exact source: MP:0011118

Members (74):
- Abcc12 (ATP-binding cassette, sub-family C member 12)
- Lrrc8e (leucine rich repeat containing 8 family, member E)
- Cth (cystathionine gamma lyase)
- Nox4 (NADPH oxidase 4)
- Nr1i3 (nuclear receptor subfamily 1, group I, member 3)
- Gpr35 (G protein-coupled receptor 35)
- Lif (leukemia inhibitory factor)
- Il17re (interleukin 17 receptor E)
- Agrp (agouti related neuropeptide)
- Il25 (interleukin 25)
- Ptprk (protein tyrosine phosphatase receptor type K)
- Sgk1 (serum/glucocorticoid regulated kinase 1)
- Tktl1 (transketolase-like 1)
- Il17b (interleukin 17B)
- Tmem258 (transmembrane protein 258)
- Rhbdd1 (rhomboid domain containing 1)
- Cd59a (CD59a antigen)
- Fads2 (fatty acid desaturase 2)
- Hacl1 (2-hydroxyacyl-CoA lyase 1)
- B3gnt6 (UDP-GlcNAc:betaGal beta-1,3-N-acetylglucosaminyltransferase 6)
- Pex7 (peroxisomal biogenesis factor 7)
- Mir139 (microRNA 139)
- Hmgn3 (high mobility group nucleosomal binding domain 3)
- Atp8b1 (ATPase, class I, type 8B, member 1)
- Dll1 (delta like canonical Notch ligand 1)
- Eif2ak4 (eukaryotic translation initiation factor 2 alpha kinase 4)
- Adamdec1 (ADAM-like, decysin 1)
- Misp (mitotic spindle positioning)
- Nos3 (nitric oxide synthase 3, endothelial cell)
- Enpp3 (ectonucleotide pyrophosphatase/phosphodiesterase 3)
- Dpp4 (dipeptidylpeptidase 4)
- Map3k8 (mitogen-activated protein kinase kinase kinase 8)
- Scp2 (sterol carrier protein 2, liver)
- Pnrc2 (proline-rich nuclear receptor coactivator 2)
- Gpa33 (glycoprotein A33 transmembrane)
- Npffr1 (neuropeptide FF receptor 1)
- Clic5 (chloride intracellular channel 5)
- Atp12a (ATPase, H+/K+ transporting, nongastric, alpha polypeptide)
- Il19 (interleukin 19)
- Ubl7 (ubiquitin-like 7 (bone marrow stromal cell-derived))
- Amacr (alpha-methylacyl-CoA racemase)
- Adam17 (a disintegrin and metallopeptidase domain 17)
- Cyp1a1 (cytochrome P450, family 1, subfamily a, polypeptide 1)
- Gatm (glycine amidinotransferase (L-arginine:glycine amidinotransferase))
- Ticam1 (TIR domain containing adaptor molecule 1)
- Acss1 (acyl-CoA synthetase short-chain family member 1)
- Arhgap17 (Rho GTPase activating protein 17)
- Muc13 (mucin 13, epithelial transmembrane)
- Gpr15 (G protein-coupled receptor 15)
- Nr0b2 (nuclear receptor subfamily 0, group B, member 2)
- Pmch (pro-melanin-concentrating hormone)
- Tiparp (TCDD-inducible poly(ADP-ribose) polymerase)
- Muc2 (mucin 2)
- Myo1d (myosin ID)
- Aqp3 (aquaporin 3)
- Ct55 (cancer/testis antigen 55)
- Tdp2 (tyrosyl-DNA phosphodiesterase 2)
- Il36g (interleukin 36G)
- Yipf6 (Yip1 domain family, member 6)
- Padi4 (peptidyl arginine deiminase, type IV)
- Tlr4 (toll-like receptor 4)
- Ace2 (angiotensin converting enzyme 2)
- Hspa4l (heat shock protein 4 like)
- Spink7 (serine peptidase inhibitor, Kazal type 7 (putative))
- Il17rb (interleukin 17 receptor B)
- Havcr2 (hepatitis A virus cellular receptor 2)
- Nlrp6 (NLR family, pyrin domain containing 6)
- Tvp23b (trans-golgi network vesicle protein 23B)
- Rprm (reprimo, TP53 dependent G2 arrest mediator candidate)
- Selenop (selenoprotein P)
- Rnf20 (ring finger protein 20)
- Tnfaip8 (tumor necrosis factor, alpha-induced protein 8)
- Rdur (RIG-I dependent antiviral response regulator RNA)
- Klb (klotho beta)
